Organism: Homo sapiens
Source: KEA3, mentha library
Content: binding partners from mentha

Interacting proteins (41):
- ABL1 (ABL proto-oncogene 1, non-receptor tyrosine kinase)
- ANLN (anillin, actin binding protein)
- AP2M1 (adaptor related protein complex 2 subunit mu 1)
- AP2S1 (adaptor related protein complex 2 subunit sigma 1)
- CAPZA2 (capping actin protein of muscle Z-line subunit alpha 2)
- CDK2 (cyclin dependent kinase 2)
- CLINT1 (clathrin interactor 1)
- CLTB (clathrin light chain B)
- CLTC (clathrin heavy chain)
- DBN1 (drebrin 1)
- EGLN3 (egl-9 family hypoxia inducible factor 3)
- EPS15 (epidermal growth factor receptor pathway substrate 15)
- FLNA (filamin A)
- FN1 (fibronectin 1)
- GAK (cyclin G associated kinase)
- GBA1 (glucosylceramidase beta 1)
- GTSE1 (G2 and S-phase expressed 1)
- INTS4 (integrator complex subunit 4)
- IQGAP1 (IQ motif containing GTPase activating protein 1)
- KDM5B (lysine demethylase 5B)
- LIMA1 (LIM domain and actin binding 1)
- LIMS1 (LIM zinc finger domain containing 1)
- MYH9 (myosin heavy chain 9)
- MYO18A (myosin XVIIIA)
- MYO19 (myosin XIX)
- NUMB (NUMB endocytic adaptor protein)
- OCRL (OCRL inositol polyphosphate-5-phosphatase)
- PDLIM7 (PDZ and LIM domain 7)
- PICALM (phosphatidylinositol binding clathrin assembly protein)
- PLEKHA7 (pleckstrin homology domain containing A7)
- PPP1CB (protein phosphatase 1 catalytic subunit beta)
- RALBP1 (ralA binding protein 1)
- REPS1 (RALBP1 associated Eps domain containing 1)
- RUNDC3A (RUN domain containing 3A)
- SEC16A (SEC16 homolog A, endoplasmic reticulum export factor)
- STAMBP (STAM binding protein)
- STAMBPL1 (STAM binding protein like 1)
- SYNPO (synaptopodin)
- TERF1 (telomeric repeat binding factor 1)
- TERF2 (telomeric repeat binding factor 2)
- TGOLN2 (trans-golgi network protein 2)

Kinase: BMP2K (BMP2 inducible kinase)
